Organism: Homo sapiens
Source: Enrichr library DisGeNET
Set type: genes associated with a disease
Resource: https://www.disgenet.org

Genes (9):
GPX4, GRK2, LCMT1, LIF, MAPK8, MAPK9, PARG, SLC31A1, UBE2N

Gene list: Embryo Loss
